# collagen type XVI trimer

Organism: Rattus norvegicus
Source: Gene Ontology annotations
Aspect: cellular component
Evidence codes: IEA electronic annotation

A collagen trimer containing alpha(XVI) chains; type XVI trimers can associate with microfibrils.

Genes annotated directly (1):
- Col16a1 (collagen type XVI alpha 1 chain): part of, IEA

Identifier: GO:0005597
Parent terms: is a FACIT collagen trimer
